Organism: Mus musculus
Source: miEAA, GO Annotations indirect mature

microRNAs (11):
mmu-miR-669a-3-3p, mmu-miR-17-5p, mmu-miR-410-3p, mmu-miR-425-5p, mmu-miR-669o-3p, mmu-miR-669a-3p, mmu-miR-344e-3p, mmu-miR-126a-5p, mmu-miR-1912-3p, mmu-miR-210-3p, mmu-miR-344d-3p

microRNA set: left lung development (GO:0060459)
